Organism: Schizosaccharomyces pombe
Source: PomBase single-locus phenotype annotations

Genes whose perturbation gives this phenotype (3):
- ctr4 (Cu(2+) transporter complex subunit Ctr4): ctr4delta (deletion, cell growth assay) PMID:28572514
- ctr5 (Cu transporter complex subunit Ctr5): ctr5delta (deletion, cell growth assay) PMID:28572514
- cuf1 (Cu-sensing transcription factor Cuf1): cuf1delta (deletion, cell growth assay) PMID:28572514

Phenotype: inviable after spore germination, before germ tube formation, during copper ion starvation
A phenotype in which a spore germinates but dies before forming a germ tube or dividing, when spore germination takes place under conditions of copper ion starvation. Such spores exit dormancy and undergo isotropic swelling but the spore wall does not rupture and no germ tube emerges.
Identifier: FYPO:0006212
Synonyms: inviable after spore germination, before germ tube formation, during cellular response to copper ion starvation; inviable after spore germination, before germ tube formation, during copper starvation; inviable following spore germination, before germ tube formation, during copper ion starvation; inviable germinated spore, without germ tube formation, during copper ion starvation; lethal after spore germination, before germ tube formation, during copper ion starvation
Parent terms: is a inviable after spore germination, before germ tube formation
